GO term: insulin secretion
Species: Homo sapiens
Database: Gene Ontology annotations
Description: The regulated release of proinsulin from secretory granules accompanied by cleavage of proinsulin to form mature insulin. In vertebrates, insulin is secreted from B granules in the B cells of the vertebrate pancreas and from insulin-producing cells in insects.
Identifier: GO:0030073
Parent terms: is a protein secretion; is a peptide hormone secretion
Child terms with annotated genes: insulin secretion involved in cellular response to glucose stimulus (11)
Aspect: biological process
Evidence codes: IBA biological aspect of ancestor; IDA direct assay; IEA electronic annotation; IGI genetic interaction; IMP mutant phenotype; ISS sequence or structural similarity; NAS non-traceable author statement

Genes annotated directly (14):
- SNX19 (sorting nexin 19): involved in, IGI with UniProtKB:Q6P4T1 (occurs in type B pancreatic cell) PMID:24843546; IEA
- GAL (galanin and GMAP prepropeptide): involved in, NAS PMID:1370155
- FAM3B (FAM3 metabolism regulating signaling molecule B): involved in, IDA PMID:12160727; IBA; IEA
- RIMS2 (regulating synaptic membrane exocytosis 2): involved in, ISS
- SLC30A8 (solute carrier family 30 member 8): involved in, IMP PMID:16984975; IBA; IEA
- PARK7 (Parkinsonism associated deglycase): involved in, ISS; IEA
- ADCYAP1 (adenylate cyclase activating polypeptide 1): involved in, ISS; IEA
- PTPRN (protein tyrosine phosphatase receptor type N): involved in, IGI with UniProtKB:Q6P4T1 (occurs in type B pancreatic cell) PMID:24843546
- CYB5R4 (cytochrome b5 reductase 4): involved in, ISS
- HNF1A (HNF1 homeobox A): involved in, IMP PMID:10333057; IEA
- CAMK2G (calcium/calmodulin dependent protein kinase II gamma): involved in, NAS PMID:9240463
- PDX1 (pancreatic and duodenal homeobox 1): acts upstream of, IDA PMID:17941991
- MAFA (MAF bZIP transcription factor A): acts upstream of, IDA PMID:17941991 | involved in, IBA
- NEUROD1 (neuronal differentiation 1): acts upstream of, IDA PMID:17941991

Genes annotated directly: involved in, IEA (6):
CPLX1, CPLX3, HNF1B, RAB3A, SNAPIN, STX1A

Complexes and other annotated entities (1):
- ZNT8 proton-coupled zinc antiporter homodimer: involved in, IMP PMID:16984975

Further genes annotated to more specific terms (10):
PRKACA, PTPRN2, RAB11B, FSHR, CGA, SELENOT, FSHB, RAB11FIP2, RAB11FIP5, CLTRN
